Collagen Formation
Homo sapiens, miEAA, TAM Function precursor

microRNAs (2):
hsa-mir-29b-1, hsa-mir-29b-2
